Dmel\CG4854 (uncharacterized protein)
Drosophila melanogaster, TFLink, small- and large-scale evidence

Targets (165):
pcs, Gprk2, CG15117, CG1275, RluA-1, CG32767-RB, CG3744, CG13390-RA, Ugalt, RpL24, Trp1-RB, mRpS10, eIF2Bbeta, eIF6, ninaG, l(2)gd1, Tsp86D, CG13921-RC, SLC5A11, Ssl1, CG32176, CG32100, CG13390, CG9399, CG9216,
CG5558, Gapdh2, CG34126-RB, CG7006, RpL30, CHMP2B, CG9902, CenG1A, Nelf-E, Rtnl1, aralar1, Nct, RpS28b, for, Reps, PNPase, Fkbp14, CBP, CIA30, Mtl, CG9599, CG32767, CG7841, Patronin, Tina-1,
Ufsp1, Nsun5, CG13018, CG8892, CG13921, Nup37, Mppe, Mrgn1, CG10147, CG18549, Vps33B, Tcs5, bbx, prd1, eIF3b, Trp1, HisCl1, NFAT, CG15117-RC, CG42354, Elp5, Shc, RpS27, Adck1, sp3,
CG11076, prage, Src64B, CG11089, ph-p, CG31381, frc, park, Reck, Lon, CG8372, CG31789, CG32115, CG5611, px-RC, chb, Treh, Act5C, CG31886, CG14762, HmgZ, jp, pds5, app, Hsp27,
Smyd3, Ilk, CG10413, InR, E23, CG6236, l(1)G0320, Mkk4, mRpL23, botv, Toll-7, CG8419, CG42353, PIG-F, Hsp26, CG3437, CG3552, RpL14, RpL23A, CG1792, Hexo2, CG1888, tank, CG8360, amon,
Rtnl1-RD, Targ3, Ku80, CG34126, CG8320, ea, Tob, Fur1, CngA, Tsp5D, Tm1, SLIRP2, TRAM, Chro, Ccz1, gb, l(2)not2, SelR, CG10527, mRpS23, Alg3, mus101-RA, fray, px, Bulli,
Pex11, CG12194, CG31381-RA, Z600, CG13016, CG12935, Argp, CG14762-RA, Art3, mus101, Cyp6u1, primo-1, CG17294, mrj, ATPsynbeta
